ARNTL
Mus musculus, Enrichr library JASPAR PWM Mouse 2025

Set type: genes with a predicted binding motif of a transcription factor near the promoter
Resource: https://jaspar.elixir.no/

Genes (865):
6430548M08Rik, Aaas, Aadacl4, Aatf, Abca8b, Acaa2, Acaca, Acd, Ache, Acot1, Acox1, Adam12, Adap2, Adar, Adat3, Adck5, Adh5, Ado, Adora3, Agpat5, Ahr, Aifm2, Aimp1, Airim, Ak1,
Akap10, Akap12, Alad, Alg11, Aloxe3, Amdhd2, Ang, Ankfy1, Ankrd39, Anp32b, Ap5z1, Apba1, Apba3, Apex1, Apln, Aplp1, Apoc3, Arap1, Arfgef2, Arhgap12, Arrdc4, As3mt, Asb17, Ascl2, Asic1,
Aspscr1, Ass1, Asxl2, Atad3a, Atat1, Atp6v0b, Atp6v0d1, Atp6v1a, Atxn3, Atxn7l2, B3gnt2, Bax, Baz1b, Bbc3, Bckdha, Bcl2a1a, Bcl7b, Bcs1l, Bend6, Bex4, Bglap, Bhlhe40, Bmp6, Bmp7, Bpifa1,
Brip1, Btbd9, Bysl, C1qtnf2, Cacna2d4, Cadm4, Calr3, Camsap2, Catsper3, Catsperg2, Cbr3, Cbx8, Cc2d1b, Ccdc112, Ccdc116, Ccdc125, Ccdc126, Ccdc141, Ccdc186, Ccdc73, Ccdc88c, Ccdc9, Cd164, Cd2, Cd200r1,
Cd24a, Cd300lf, Cdc5l, Cdhr5, Cdk1, Cdk2, Cdk4, Cdk6, Cdnf, Cdx2, CEACAM21, Cebpz, Cecr2, Cenatac, CENPS-CORT, Cep41, Cep85, Cers6, CES2, Cfap20, Cfap57, Cfdp1, Cfl2, Chchd4, Chek2,
Chkb, Chst8, Chsy1, Ciart, Cib1, Cimip1, Cimip4, CLCA4, Clcn6, Clcn7, Cldn11, CLEC4C, Clec4n, Clic6, Cln5, Clta, Cmpk2, Cmtm8, Cnksr3, Cnppd1, Cnrip1, Coasy, Cops7a, Coq10b, Cplx3,
Cpne3, Cracr2b, Crat, Crebrf, Crispld2, Cry1, Cryga, Csf2rb, Csta1, Cstb, CTAG1B, Ctc1, Cthrc1, Ctif, Cul4a, Cuta, Cwc22, Cxcl3, CYP3A5, CYP4F2, CYP4F8, Dazl, Dcaf13, Dcps, Dctn5,
Dcun1d1, Ddah1, Ddo, DDTL, Ddx25, Ddx3x, Dedd2, Defa6, Derl1, Dgkh, Dhodh, Dhx40, Diras1, Dis3l2, Dmac2, Dnajc1, Dnajc5, Dnajc8, Dpp7, Dpy19l3, Dusp12, Dusp5, Dusp9, Dvl2, Dxo,
Dynlrb2, DYNLT2, Dynlt4, Dyrk1b, E2f7, Ear3, Ears2, Ebna1bp2, Echdc2, Echs1, Ecpas, Edem3, Egfl7, Eif1ax, Eif3j1, En2, Enoph1, Enpep, Entpd4, Epg5, Epn1, Epop, Eps15l1, Epsti1, Etf1,
Ets1, Evc2, Exosc1, Exosc5, F2rl1, Fabp3, Fabp9, Fadd, Fam178b, Fam184b, Fam217b, Fam228a, FAM9B, Fancf, Fars2, Fastkd3, Fbf1, Fbh1, Fbxo9, Fdx1, Fem1c, Fgd3, Fkbp11, Fkbp6, Flacc1,
Flad1, Flcn, Flt4, Fn3k, Fn3krp, Fnbp4, Foxred2, Fpgs, Fpr2, Fras1, Frmd6, Frmd8, Fsaf1, Fstl4, Ftcd, Fundc2, Fzr1, G2e3, G6pc1, Gaa, Gabarapl2, Gadd45b, Galk1, Galnt12, Galntl6,
Galr3, Garem2, Gas2, Gas2l3, Gata3, Gatb, Gatm, Gba1, Gbp6, Gdf9, Gdnf, Gdpgp1, Gemin4, Get3, Gga2, Gmfb, Gna13, Gnl1, Gnpat, Gnpda1, Gnpda2, Gns, Golt1a, Gpnmb, Gpr83,
Gprin1, Grifin, Gsdmc, Gsdmd, Gstm1, Gtf2h1, GTF2IRD2B, Guk1, GYPE, Gzf1, Gzmb, H1f6, H2al3, H2bc13, H2bc4, H4C15, H6pd, Hdac2, Hdgf, Helt, Hexa, Hhipl1, HLA-DMA, Hnrnpa1, Hnrnph2,
Hnrnph3, Hnrnpr, Hook2, Hoxa4, Hoxb9, Hpgds, Hps5, Hsd17b4, Hsd17b8, Hsd3b1, Hspbap1, Hspd1, Hspe1, Hus1, Hyou1, Ifit3, Ifna7, Ift20, Igf2bp1, Igf2r, Ikbkb, Il9, Ilf3, Ino80, Insc,
Ipo11, Iqcn, Irak4, Irgm1, Irs4, Isca1, Itprid2, Jade1, Jph1, Jpt2, Jun, Kcna10, Kcnd1, Kcnd3, Kcng1, Kcnh8, Kcnj12, Kcnn4, Kiss1, Klf11, Klf15, Klf4, Klhl20, Klhl35, Klk1,
Klrc1, Kptn, Krtap11-1, Krtap4-1, KRTAP4-3, KRTAP4-5, Krtap5-2, Lactb2, Lama4, Lamp1, Lamtor1, Lamtor4, Lce1m, Lfng, LGALS14, Lin7b, Lmbr1, Lmbrd1, Lmln, LOC102724023, LOC102724560, LOC107987479, Lonrf2, Lpin3, Lrfn4,
Lrig1, Lrig3, Lrp5, Lrpprc, Lrrc31, Lrrc39, Lsm7, Ly6g6f, LY6S, Lyrm4, LYZL2, Lztfl1, Magea10, Magi1, Mamdc2, Manbal, Map3k2, Map3k20, Map3k4, Mapk1, Mapre1, Matr3, Med20, Med23, Metap1d,
Mettl13, Mettl3, Mex3d, Mff, Mfsd1, Mgam, Mgarp, Mief2, Mien1, Miip, Mlxipl, Mmrn2, Mocos, Mogat2, MORC2, Mpp2, Mpp3, Mrgpre, Mrpl13, Mrpl54, Mrpl55, Msantd5, Msh5, Msi2, Msmb,
Mthfr, Mtmr2, Mtrr, Mtss2, Mtx3, Musk, Mvb12b, Mydgf, Myef2, Myh7b, Myo9a, Naa40, Naa50, Nagk, Nagpa, Napsa, Nars2, Nat10, Nat8, Ncapg, Ncapg2, Ndufaf7, Ndufc2, Neurl1a, Neurod1,
Nhlrc1, NLGN4Y, Nlrp4e, Nlrp9b, Nmu, Nnt, Noc3l, Arc, Nop2, Npw, Nr4a3, Nrg4, Nudcd3, Nudt16, Nup210, Nup50, Nxf2, Nyx, Oaf, Obp2b, Or10a3, Or2ag2, OR2AJ1, OR2AK2, OR2T5,
OR4A16, Or4b1, Or4c15, Or4e1, OR4X2, Or5an1, Or5au1, Or5b3, OR5F1, OR5H15, Or5m9, OR5P2, OR7C2, OR8H3, Or8k3, Osgep, Otop1, Oxa1l, Oxct2a, Paics, Pard6a, Parp12, Pbld1, Pcbp1, Pcbp4,
Pcdha6, Pcdhb16, Pcdhb9, Pced1a, Pcid2, Pcnx4, Pde5a, Pdhb, Pdia5, Pdpk1, Peds1, Pex5l, Pfkm, Pgm2l1, Phf7, Phlda2, Pip4k2c, Pip4p1, Pipox, Pitrm1, Pkn1, Pla2g6, Plaat1, Plekha4, Plin4,
Plod3, Plp2, Podxl2, Pola2, Pold1, Polg2, Polr1a, Polr3d, Pou2af2, Ppargc1b, Ppcdc, Ppef2, Ppm1d, Ppm1h, Ppp1r1b, PPP1R2B, Ppp2r5c, Ppt1, Ppy, PRAMEF7, Prdm4, Prdx5, Prelid3a, Prl, Prmt1,
Prom2, Proz, Prr3, Prrg4, Prss2, Prss41, Psma7, Psme2, Ptbp1, Ptpdc1, Ptpra, Ptprb, Ptprs, Ptpru, Pus3, Pus7l, Pwp1, PWWP4, Rab11fip1, Rab31, Rad51c, Rad9a, Ranbp1, Ranbp2, Rbm28,
RBMY1D, Rcbtb1, Rdh16, Rdm1, Reg4, Rep15, Retreg2, Rex1bd, Rflna, Rgl3, Rgs1, Rhebl1, Rimbp2, Rimoc1, Riok2, Rmnd5a, Rmnd5b, Rnaseh1, Rnf125, Rnf145, Rnf212, Rnf7, Robo2, Rorc, Rpl36al,
Rplp2, Rragb, Rragc, Rragd, Rsl1d1, Rsph4a, S100a9, Sack1f, Sae1, Samd12, Samd13, Sanbr, Sap30, Sart1, Scaf1, Scamp1, Scamp3, Sclt1, Scn8a, Sco2, Sdf4, Sec22a, Senp8, Septin9, Serpina6,
Serpinb6a, Serpinb9, Sfxn3, Sgk3, Sgpp2, Sgta, Sh3bgrl, Sh3bp5, Sh3bp5l, Sh3kbp1, Shisa8, Shisal2a, SIAH1, Sidt1, Siglece, Sigmar1, Sim2, Sirt2, Slc12a8, Slc15a4, Slc20a1, Slc25a15, Slc25a31, Slc25a32, Slc25a37,
Slc25a40, Slc2a7, Slc35b4, Slc38a1, Slc38a7, Slc43a1, Slc4a5, Slc51a, Slc60a1, Slc67a1, Slc6a15, Slc7a2, Slc7a5, SLCO1B1, SLFN12L, Slpi, Smcr8, Smim38, Smim40, Smndc1, Smox, Smyd2, Snph, Snrpa, Snta1,
Snx5, Snx8, Soat1, Soat2, Sost, Sox8, Spag8, Spam1, SPATA31D4, Spdl1, Spmap2l, Spns1, Sppl2b, Sppl3, Sptbn4, Srfbp1, Srms, Ssmem1, Sstr5, SSX4B, ST20-MTHFS, St6galnac1, Stk40, Stmn1, Sts,
Stub1, Stx7, Sun3, Supt16, Sycp1, Sycp3, Syt13, Syt8, Taar2, Tada2a, Taf4b, Taf5l, Taf9b, Tank, TAS2R10, TAS2R13, Tbc1d12, Tbc1d13, Tbck, Tceal6, Tcf15, TCP10L, Tdrd9, Tekt3, Telo2,
Ten1, Tesk2, Tex13b, Tex14, Tfdp1, Tfeb, Tff1, Tiam1, Tie1, Tifa, Timm10b, Tlcd3a, Tlr1, Tlr9, Tm2d3, Tmed1, Tmed10, Tmed6, Tmem140, Tmem147, Tmem209, Tmem238l, Tmem255b, Tmem266, Tmem275,
Tmem43, Tmem8b, Tmem98, Tmigd3, Tmt1a, Tnfaip1, Tnfaip3, Tnfsf18, Tnpo2, Tns3, Tomm20, Tomt, Top3a, Trappc5, Trim5, Trim55, Trim65, Trmo, Trmt2a, Trmt9b, Trpm7, Ttk, Ttc32, Ttc39a, Tug1,
Txndc2, Tyro3, U2surp, Ubald1, Ubap2l, Ube2b, Ube2q1, Ubfd1, Ubiad1, Ubl4a, Ubxn11, UGT1A3, Ugt1a7c, Uhrf1, Uqcrq, Urod, Usf2, Usp32, Usp36, Vapb, Vash2, Vdac1, Vgll4, Vkorc1l1, VN1R4,
VN1R5, Vps16, Vps26a, Vps37b, Vps51, Vps53, Vwa5b2, WASHC2C, Wdr77, Wdr88, Whr1, Wwox, Wwp2, Xpnpep1, Xrcc5, Ybx3, Zdhhc16, Zdhhc8, Zeb2, Zfp142, Zfp365, Zfp512, Zfp512b, Zfp593, Zfp672,
Zfp775, Zfr2, Zfyve26, Zik1, Zmym6, ZNF34, ZNF429, ZNF45, ZNF510, ZNF582, ZNF724, ZNF780A, ZNF845, Znrd2, Zscan22
